iModulon: GadXW iModulon
Species: Escherichia coli K-12 MG1655
Database: iModulonDB, dataset modulome
Regulator: GadX+GadW
Function: Glutamate-dependent acid resistance system; multidrug efflux
Category: Envelope Stress
Overlap with the known regulon: precision 68%, recall 100%
Method: independent component analysis of an RNA expression compendium
Expression variance explained: 1.29%

Member genes:
- glsA (b0485): glutaminase 1 [Amino acid transport and metabolism]
- ybaT (b0486): putative transporter YbaT [Amino acid transport and metabolism]
- ynaI (b1330): small conductance mechanosensitive channel YnaI [Cell wall/membrane/envelope biogenesis]
- gadC (b1492): L-glutamate:4-aminobutyrate antiporter [Amino acid transport and metabolism]
- gadB (b1493): glutamate decarboxylase B [Amino acid transport and metabolism]
- yhiM (b3491): inner membrane protein with a role in acid resistance [Function unknown]
- slp (b3506): starvation lipoprotein [Cell wall/membrane/envelope biogenesis]
- dctR (b3507): putative DNA-binding transcriptional regulator DctR [Transcription]
- yhiD (b3508): inner membrane protein YhiD [Function unknown]
- hdeB (b3509): periplasmic acid stress chaperone [Cell wall/membrane/envelope biogenesis]
- hdeA (b3510): HdeA monomer, chaperone active form [Cell wall/membrane/envelope biogenesis]
- hdeD (b3511): acid-resistance membrane protein [Function unknown]
- gadE (b3512): DNA-binding transcriptional activator GadE [Transcription]
- mdtE (b3513): multidrug efflux pump membrane fusion protein MdtE [Cell wall/membrane/envelope biogenesis]
- mdtF (b3514): multidrug efflux pump RND permease MdtF [Defense mechanisms]
- gadW (b3515): DNA-binding transcriptional dual regulator GadW [Transcription]
- gadX (b3516): DNA-binding transcriptional dual regulator GadX [Transcription]
- gadA (b3517): glutamate decarboxylase A [Amino acid transport and metabolism]
- aidB (b4187): putative acyl-CoA dehydrogenase AidB [Lipid transport and metabolism]
